Compound: PRN694
Species: Homo sapiens
Database: DGIdb

Targets (7):
- BLK (BLK proto-oncogene, Src family tyrosine kinase): inhibitor; GuideToPharmacology
- BMX (BMX non-receptor tyrosine kinase): inhibitor; GuideToPharmacology
- BTK (Bruton tyrosine kinase): inhibitor; GuideToPharmacology
- ITK (IL2 inducible T cell kinase): inhibitor; GuideToPharmacology
- JAK3 (Janus kinase 3): inhibitor; GuideToPharmacology
- TEC (tec protein tyrosine kinase): inhibitor; GuideToPharmacology
- TXK (TXK tyrosine kinase): inhibitor; GuideToPharmacology
